Signature: Leukemia_Yeoh02_93genes
Species: Homo sapiens
Database: GeneSigDB
Description: Table 12d. Genes selected by CFS (chosen so that they have high correlation with the corresponding class and low correlation with each other): MLL
Tissue: Leukemia
Study organism: Human
Platform: affy_HG-U95Av2
Source paper: PMID 12086872, Table12d1

Genes (90):
- SYPL1 (synaptophysin like 1)
- GPSM3 (G protein signaling modulator 3)
- LY75 (lymphocyte antigen 75)
- MBNL1 (muscleblind like splicing regulator 1)
- PPID (peptidylprolyl isomerase D)
- PLXNC1 (plexin C1)
- TNFRSF14 (TNF receptor superfamily member 14)
- LIMK2 (LIM domain kinase 2)
- PPP1CA (protein phosphatase 1 catalytic subunit alpha)
- JADE2 (jade family PHD finger 2)
- MYC (MYC proto-oncogene, bHLH transcription factor)
- ARPC2 (actin related protein 2/3 complex subunit 2)
- PBX3 (PBX homeobox 3)
- DAXX (death domain associated protein)
- CD2AP (CD2 associated protein)
- KLRK1 (killer cell lectin like receptor K1)
- FTH1 (ferritin heavy chain 1)
- SASH3 (SAM and SH3 domain containing 3)
- CD52 (CD52 molecule)
- SLC39A8 (solute carrier family 39 member 8)
- ANP32B (acidic nuclear phosphoprotein 32 family member B)
- STAT6 (signal transducer and activator of transcription 6)
- Z82188.1
- FKBP5 (FKBP prolyl isomerase 5)
- TLN1 (talin 1)
- SPAG6 (sperm associated antigen 6)
- BLNK (B cell linker)
- LIG4 (DNA ligase 4)
- BLK (BLK proto-oncogene, Src family tyrosine kinase)
- MME (membrane metalloendopeptidase)
- CHD9 (chromodomain helicase DNA binding protein 9)
- ODC1 (ornithine decarboxylase 1)
- UBA3 (ubiquitin like modifier activating enzyme 3)
- MGAT1 (alpha-1,3-mannosyl-glycoprotein 2-beta-N-acetylglucosaminyltransferase)
- LGALS1 (galectin 1)
- TES (testin LIM domain protein)
- DBI (diazepam binding inhibitor, acyl-CoA binding protein)
- EIF3I (eukaryotic translation initiation factor 3 subunit I)
- SERPINB1 (serpin family B member 1)
- PTPRC (protein tyrosine phosphatase receptor type C)
- MBD4 (methyl-CpG binding domain 4, DNA glycosylase)
- TGIF1 (TGFB induced factor homeobox 1)
- CCT5 (chaperonin containing TCP1 subunit 5)
- IQGAP1 (IQ motif containing GTPase activating protein 1)
- SMAD3 (SMAD family member 3)
- SLC25A6 (solute carrier family 25 member 6)
- Y_RNA
- PCBP1 (poly(rC) binding protein 1)
- DESI2 (desumoylating isopeptidase 2)
- MTF2 (metal response element binding transcription factor 2)
- CDKN1B (cyclin dependent kinase inhibitor 1B)
- PSD3 (pleckstrin and Sec7 domain containing 3)
- ADAM10 (ADAM metallopeptidase domain 10)
- LPCAT1 (lysophosphatidylcholine acyltransferase 1)
- ELF1 (E74 like ETS transcription factor 1)
- DNTT (DNA nucleotidylexotransferase)
- IGHA1 (immunoglobulin heavy constant alpha 1)
- SMAD2 (SMAD family member 2)
- HCLS1 (hematopoietic cell-specific Lyn substrate 1)
- GLUL (glutamate-ammonia ligase)
- LRIG1 (leucine rich repeats and immunoglobulin like domains 1)
- IGFBP7 (insulin like growth factor binding protein 7)
- RHOBTB3 (Rho related BTB domain containing 3)
- BTN3A2 (butyrophilin subfamily 3 member A2)
- CALU (calumenin)
- UBE2D2 (ubiquitin conjugating enzyme E2 D2)
- YARS2 (tyrosyl-tRNA synthetase 2)
- RAB9A (RAB9A, member RAS oncogene family)
- GUK1 (guanylate kinase 1)
- ASAP2 (ArfGAP with SH3 domain, ankyrin repeat and PH domain 2)
- AL121833.1
- CAPG (capping actin protein, gelsolin like)
- SEC62 (SEC62 preprotein translocation factor)
- POU4F1 (POU class 4 homeobox 1)
- MEF2A (myocyte enhancer factor 2A)
- SMAD1 (SMAD family member 1)
- TXNL1 (thioredoxin like 1)
- BTG2 (BTG anti-proliferation factor 2)
- HIF1A (hypoxia inducible factor 1 subunit alpha)
- CELF1 (CUGBP Elav-like family member 1)
- BASP1 (brain abundant membrane attached signal protein 1)
- POP5 (POP5 ribonuclease P/MRP subunit)
- RP1-170O19.21
- DDR1 (discoidin domain receptor tyrosine kinase 1)
- MEIS1 (Meis homeobox 1)
- ZNF91 (zinc finger protein 91)
- S100A10 (S100 calcium binding protein A10)
- CD9 (CD9 molecule)
- ATP2B4 (ATPase plasma membrane Ca2+ transporting 4)
- XBP1 (X-box binding protein 1)
